# complications

Organism: Homo sapiens
Source: Harmonizome dataset GeneRIF Biological Term Annotations
Set type: biological term
Association: gene-biological term associations from literature-supported statements describing functions of genes
Measurement: association by literature curation

Genes (266):
GAD2, THBS1, MFGE8, H2AX, IDO1, KL, EDN1, TNF, ACE, PNPLA3, NRXN3, SUV39H1, FN3K, THBD, PLAT, ICAM1, MTHFR, DES, ETV6, RFC1, DRD4, SFTPA1, ERCC2, TNFSF11, HTR4,
TARDBP, SMAD2, NFE2L2, ADA, F7, FGF23, FERMT1, TLR4, LRRK2, CCL3, IFN1@, PON1, MBL3P, FCN2, MPO, MASP2, IGFBP3, KCNQ1, CCND1, SELE, AOC3, RBP4, TFAP2B, HLA-DQB1, BMP2,
TLR2, MYH9, SERPINE1, S100B, APLN, TNFRSF11B, CXCL8, SATB1, IL1B, CD14, HBB, TLR3, IGF1, DDOST, ANGPT2, SQSTM1, PRDX6, E2F1, HLA-DQA1, CYP2C19, ST2, SCN1A, ALDH2, FOXP3, TNFRSF9,
F5, CCL2, EDNRB, NPPA, ITGB3, CHI3L1, AQP1, MT-ND1, LIPA, ITGA2B, FGF21, IKBKG, APOE, MT1A, PTGS1, PTPN22, MMP3, SELL, CYP3A5, MMP10, LGALS3, LEPR, EPO, SLC9C1, IL6,
AKT1, LMNA, KHDC3L, TLR5, CFTR, FCGR3A, HLA-B, FGA, MIR146B, IL13, IL18, IL4R, IL1A, FBN1, ENG, WNK4, VWF, FLT1, IL10, ANG, CALCA, TGFB2, HP, P2RY12, B2M,
NOD2, APOH, RETN, PTGER3, TCF7L2, GAPDH, CRP, ANPEP, F8, AKR1B1, GSTT1, NLRP12, TNFSF10, ACAD9, ALPL, F10, RPS21, HLA-G, GRM3, TERT, OPA1, UTS2, GRM5, ADAM12, COL3A1,
APOC3, PF4, KDR, PTX3, HGF, BMP4, TNXB, HAMP, SETD7, TMEM18, SOST, MMP9, PLIN1, LDHA, DPP4, SLC40A1, ANXA5, MBL2, MIR143, CSF3, ALB, CFH, CIDEA, HFE, NLRP7,
PPARD, PROCR, MCAM, SLC6A3, NR3C1, CXCL1, XDH, OSM, CCN2, IL15, EPHX2, TLR1, MAPK14, TNNT2, TNFSF13, FGFR3, ADH1B, BCL11A, F2, AHSG, CD59, ZFP36, LCN2, MMP7, HSPA4,
FGB, MIR145, G6PD, SPARC, CPB2, IL2, CYP2J2, NFKB1, TGFB1, GSTM1, JAK2, CRYM, BMP6, TFPI, IL33, SAA1, ADIPOQ, HSD11B1, CD40LG, TXNIP, PARL, VEGFA, NOS3, ENPP1, F3,
HLA-A, GSTP1, TNFRSF13B, VKORC1, ABCC8, ADRB3, CPT2, PROZ, IL1RN, BMP1, LY96, LEP, AVP, IL21, HIF1A, AGER, PGF, MX1, HMOX1, PRKCSH, INS, ADAMTS13, RASSF1, NQO1, CD36,
LTA, FTO, PLAC1, CCR5, NPPB, CYP2C9, SGK1, ADM, PLAU, LNPEP, IGFBP1, GLO1, GCK, HABP2, LBP, SMAD1
